# Pappalysins (PAPPA)

Organism: Homo sapiens
Source: HGNC gene groups

References: PMID:24596965.

Members (2):
- PAPPA (pappalysin 1)
- PAPPA2 (pappalysin 2)

Identifier: HGNC group 897
Parent terms: subgroup of Metzincin metallopeptidases
